# Autosomal dominant macrothrombocytopenia ORPHA:140957

Organism: Homo sapiens
Source: Enrichr library Orphanet Augmented 2021
Set type: genes associated with a disease
Resource: http://www.orphadata.org/

Genes (105):
- AC079325
- ACRBP (acrosin binding protein)
- ACTN1 (actinin alpha 1)
- ADGRE2 (adhesion G protein-coupled receptor E2)
- ADGRE3 (adhesion G protein-coupled receptor E3)
- AHSP (alpha hemoglobin stabilizing protein)
- ALAS2 (5'-aminolevulinate synthase 2)
- ALOX12 (arachidonate 12-lipoxygenase, 12S type)
- ANKRD55 (ankyrin repeat domain 55)
- AQP10 (aquaporin 10)
- BEND2 (BEN domain containing 2)
- C3orf86P (chromosome 3 open reading frame 86, pseudogene)
- CABP5 (calcium binding protein 5)
- CASS4 (Cas scaffold protein family member 4)
- CATSPER1 (cation channel sperm associated 1)
- CFP (complement factor properdin)
- CLC (Charcot-Leyden crystal galectin)
- CLEC12A (C-type lectin domain family 12 member A)
- CLEC1B (C-type lectin domain family 1 member B)
- CMTM2 (CKLF like MARVEL transmembrane domain containing 2)
- CMTM5 (CKLF like MARVEL transmembrane domain containing 5)
- CXCR2P1 (C-X-C motif chemokine receptor 2 pseudogene 1)
- DDX11L10 (DEAD/H-box helicase 11 like 10 (pseudogene))
- DDX11L16 (DEAD/H-box helicase 11 like 16 (pseudogene))
- DDX11L9 (DEAD/H-box helicase 11 like 9 (pseudogene))
- DEFA1 (defensin alpha 1)
- DEFA3 (defensin alpha 3)
- DEFA4 (defensin alpha 4)
- DOK3 (docking protein 3)
- DYTN (dystrotelin)
- EPB42 (erythrocyte membrane protein band 4.2)
- FCN1 (ficolin 1)
- GATA1 (GATA binding protein 1)
- GFI1B (growth factor independent 1B transcriptional repressor)
- GP1BA (glycoprotein Ib platelet subunit alpha)
- GP1BB (glycoprotein Ib platelet subunit beta)
- GP5 (glycoprotein V platelet)
- GP6 (glycoprotein VI platelet)
- GP9 (glycoprotein IX platelet)
- HBD (hemoglobin subunit delta)
- HBG1 (hemoglobin subunit gamma 1)
- HBG2 (hemoglobin subunit gamma 2)
- HBM (hemoglobin subunit mu)
- HBQ1 (hemoglobin subunit theta 1)
- HEMGN (hemogen)
- IFIT1B (interferon induced protein with tetratricopeptide repeats 1B)
- IL17RA (interleukin 17 receptor A)
- ITGA2B (integrin subunit alpha 2b)
- ITGB3 (integrin subunit beta 3)
- LGALS12 (galectin 12)
- LILRA1 (leukocyte immunoglobulin like receptor A1)
- LILRA2 (leukocyte immunoglobulin like receptor A2)
- LIMS1 (LIM zinc finger domain containing 1)
- LY6G6E (lymphocyte antigen 6 family member G6E (pseudogene))
- LY6G6F (lymphocyte antigen 6 family member G6F)
- LYL1 (LYL1 basic helix-loop-helix family member)
- MAP3K7CL (MAP3K7 C-terminal like)
- MAX (MYC associated transcriptional regulator X)
- MCEMP1 (mast cell expressed membrane protein 1)
- MEFV (MEFV innate immunity regulator, pyrin)
- MFSD2B (MFSD2 lysolipid transporter B, sphingolipid)
- MPIG6B (megakaryocyte and platelet inhibitory receptor G6b)
- MPL (MPL proto-oncogene, thrombopoietin receptor)
- MS4A3 (membrane spanning 4-domains A3)
- NFE2 (nuclear factor, erythroid 2)
- NLRP12 (NLR family pyrin domain containing 12)
- OR2W3 (olfactory receptor family 2 subfamily W member 3)
- P2RX1 (purinergic receptor P2X 1)
- PADI4 (peptidyl arginine deiminase 4)
- PF4 (platelet factor 4)
- PF4V1 (platelet factor 4 variant 1)
- PGLYRP1 (peptidoglycan recognition protein 1)
- PPBP (pro-platelet basic protein)
- PPBPP2 (pro-platelet basic protein pseudogene 2)
- PRAM1 (PML-RARA regulated adaptor molecule 1)
- PTCRA (pre T cell antigen receptor alpha)
- PTP4A2P2 (PTP4A2 pseudogene 2)
- RAB44 (RAB44, member RAS oncogene family)
- RASGRP4 (RAS guanyl releasing protein 4)
- RGS18 (regulator of G protein signaling 18)
- RNF24 (ring finger protein 24)
- RUFY1 (RUN and FYVE domain containing 1)
- S100A12 (S100 calcium binding protein A12)
- SCGB1C1 (secretoglobin family 1C member 1)
- SCGB1C2 (secretoglobin family 1C member 2)
- SH2B3 (SH2B adaptor protein 3)
- SLC25A37 (solute carrier family 25 member 37)
- SLC4A1 (solute carrier family 4 member 1 (Diego blood group))
- SLFN14 (schlafen family member 14)
- STK10 (serine/threonine kinase 10)
- SUSD1 (sushi domain containing 1)
- TAL1 (TAL bHLH transcription factor 1, erythroid differentiation factor)
- TGFB1 (transforming growth factor beta 1)
- TLN1 (talin 1)
- TMEM91 (transmembrane protein 91)
- TPM4 (tropomyosin 4)
- TREML1 (triggering receptor expressed on myeloid cells like 1)
- TREML2 (triggering receptor expressed on myeloid cells like 2)
- TREML3P (triggering receptor expressed on myeloid cells like 3, pseudogene)
- TREML4 (triggering receptor expressed on myeloid cells like 4)
- TRIM58 (tripartite motif containing 58)
- TRPM7 (transient receptor potential cation channel subfamily M member 7)
- TSPAN32 (tetraspanin 32)
- TUBB1 (tubulin beta 1 class VI)
- UIMC1 (ubiquitin interaction motif containing 1)
